Gene set: obacunone
Species: Homo sapiens
Database: Harmonizome dataset CTD Gene-Chemical Interactions
Description: A limonoid that has formula C26H30O7. (Chemical Entities of Biological Interest Ontology, CHEBI_7713)
Link: http://ctdbase.org/detail.go?type=chem&acc=C067207
Set type: chemical
Association: gene-chemical associations by manual literature curation
Measurement: association by literature curation

Genes (8):
BAX, BCL2, CASP3, CASP8, CASP9, PTGS2, RELA, TP53
